Phenotype: decreased size of the hypaxial muscle
Species: Xenopus laevis
Database: Xenbase phenotype annotations
Description: An abnormal reduction in the size of the hypaxial muscle.
Identifier: XPO:0128980
Synonyms: abnormally small hypaxial muscle

Genes whose perturbation gives this phenotype (2):
- lbx1.L (ladybird homeobox 1 L homeolog): mRNA injection PMID:16339190
- lbx1.S (ladybird homeobox 1 S homeolog): mRNA injection PMID:16339190
